# regulation of interleukin-12 production

Organism: Macaca mulatta
Source: Gene Ontology annotations
Aspect: biological process
Evidence codes: IEA electronic annotation

Any process that modulates the frequency, rate, or extent of interleukin-12 production.

Genes annotated directly (2):
- CD47 (CD47 molecule): involved in, IEA
- FOXP1 (forkhead box P1): involved in, IEA

Further genes annotated to more specific terms (34):
- LTB (lymphotoxin beta)
- PLCG2 (phospholipase C gamma 2)
- SCIMP (SLP adaptor and CSK interacting membrane protein)
- CD40LG (CD40 ligand)
- SLAMF1 (signaling lymphocytic activation molecule family member 1)
- IRAK3 (interleukin 1 receptor associated kinase 3)
- LAPTM5 (lysosomal protein transmembrane 5)
- MDK (midkine)
- MAPK11 (mitogen-activated protein kinase 11)
- ISL1 (ISL LIM homeobox 1)
- IL23R (interleukin 23 receptor)
- IRF5 (interferon regulatory factor 5)
- LEP (leptin)
- IL12B (interleukin 12B)
- MAPK14 (mitogen-activated protein kinase 14)
- IL23A (interleukin 23 subunit alpha)
- TLR3 (toll like receptor 3)
- TLR9 (toll like receptor 9)
- ARRB2 (arrestin beta 2)
- PLCB1 (phospholipase C beta 1)
- IFNG (interferon gamma)
- THBS1 (thrombospondin 1)
- C1QBP (complement C1q binding protein)
- IL16 (interleukin 16)
- MEFV (MEFV innate immunity regulator, pyrin)
- PIBF1 (progesterone immunomodulatory binding factor 1)
- CLEC7A (C-type lectin domain containing 7A)
- SYK (spleen associated tyrosine kinase)
- TIGIT (T cell immunoreceptor with Ig and ITIM domains)
- LILRA5 (leukocyte immunoglobulin like receptor A5)
- TLR4 (toll like receptor 4)
- CCR7 (C-C motif chemokine receptor 7)
- LILRB1 (leukocyte immunoglobulin like receptor B1)
- AGER (advanced glycosylation end-product specific receptor)

Identifier: GO:0032655
Synonyms: regulation of IL-12 production
Parent terms: is a regulation of cytokine production
Regulates: regulates interleukin-12 production
Child terms with annotated genes: negative regulation of interleukin-12 production (10); positive regulation of interleukin-12 production (24)
